GO term: vocalization behavior
Species: Mus musculus
Database: Gene Ontology annotations
Description: The behavior in which an organism produces sounds by a mechanism involving its respiratory system.
Identifier: GO:0071625
Synonyms: vocalisation behaviour
Parent terms: is a behavior
Child terms with annotated genes: innate vocalization behavior (2); learned vocalization behavior (2)
Aspect: biological process
Evidence codes: IBA biological aspect of ancestor; IDA direct assay; IEA electronic annotation; IMP mutant phenotype; ISO sequence orthology

Genes annotated directly (16):
- Mup20 (major urinary protein 20): involved in, IDA PMID:31996852
- Nlgn4l (neuroligin 4-like): involved in, IMP PMID:18227507
- Celf6 (CUGBP, Elav-like family member 6): acts upstream of or within, IMP PMID:23407934
- Slitrk1 (SLIT and NTRK-like family, member 1): acts upstream of or within, IMP PMID:36085162
- Shank1 (SH3 and multiple ankyrin repeat domains 1): involved in, IMP PMID:21695253; IEA; ISO
- Ext1 (exostosin glycosyltransferase 1): acts upstream of or within, IMP (part of behavior) PMID:22411800
- Foxp2 (forkhead box P2): involved in, IMP PMID:22133810; IBA
- Shank3 (SH3 and multiple ankyrin repeat domains 3): acts upstream of or within, IMP PMID:21558424 | involved in, IMP PMID:21167025; IMP PMID:21558424; IEA; ISO
- Brinp1 (bone morphogenic protein/retinoic acid inducible neural specific 1): acts upstream of or within, IMP PMID:27042284
- Myh14 (myosin, heavy polypeptide 14): involved in, IEA; ISO
- Shank2 (SH3 and multiple ankyrin repeat domains 2): involved in, IMP PMID:22699620; IEA; ISO
- Cntnap2 (contactin associated protein-like 2): involved in, IMP PMID:26273832; ISO
- Dlg4 (discs large MAGUK scaffold protein 4): involved in, IMP PMID:20952458
- Srpx2 (sushi-repeat-containing protein, X-linked 2): involved in, IMP PMID:24179158
- Ntsr1 (neurotensin receptor 1): involved in, ISO; IEA
- Gli3 (GLI-Kruppel family member GLI3): acts upstream of or within, IMP PMID:28177282

Genes annotated directly: involved in, ISO (5):
- Nrxn3 (neurexin III)
- Nrxn2 (neurexin II)
- Nrxn1 (neurexin I)
- Nlgn3 (neuroligin 3)
- Htr1a (5-hydroxytryptamine (serotonin) receptor 1A)

Further genes annotated to more specific terms (3):
- Neurog1 (neurogenin 1)
- Auts2 (autism susceptibility candidate 2)
- Tifab (TRAF-interacting protein with forkhead-associated domain, family member B)
